mastocytosis
Homo sapiens, GenCC gene-disease validity submissions

Identifier: MONDO:0007950

Genes (1):
- KIT (KIT proto-oncogene, receptor tyrosine kinase): moderate (autosomal dominant, Ambry Genetics); strong (autosomal dominant, Genomics England PanelApp)
